Organism: Danio rerio
Source: Alliance of Genome Resources disease annotations
Evidence codes: IEA electronic annotation

Associated genes (1):
- wdfy3 (WD repeat and FYVE domain containing 3): implicated via orthology, IEA based on WDFY3 (Hsa), bchs (Dme)

Disease: primary autosomal dominant microcephaly 18
A primary microcephaly that has material basis in heterozygous mutation in the WDFY3 gene on chromosome 4q21.
Identifier: DOID:0070295
Synonyms: MCPH18; WDFY3-related disorder
Parent terms: is a autosomal dominant primary microcephaly
